Organism: Homo sapiens
Source: miEAA, NPInter precursor

microRNAs (3):
- hsa-mir-411
- hsa-mir-216b
- hsa-mir-194-2

microRNA set: RP4-773N10.4
